Disease: vesiculobullous skin disease
Species: Caenorhabditis elegans
Database: Alliance of Genome Resources disease annotations
Description: A bullous skin disease that is characterized by fluid filled blisters.
Identifier: DOID:2731
Synonyms: Vesicular Skin Disease; Vesicular Skin Diseases; Vesiculobullous Dermatoses; vesiculobullous skin diseases
Parent terms: is a bullous skin disease
Child terms with annotated genes: erythema multiforme (3); atrichia with papular lesions (1); epidermolysis bullosa (10); Blister (1)
Evidence codes: IEA electronic annotation

Associated genes (2):
- unc-112 (Protein unc-112): implicated via orthology, IEA based on FERMT1 (Hsa)
- nex-3 (Annexin): marker via orthology, IEA based on ANXA1 (Hsa)

Further genes annotated to more specific terms (13):
epi-1, gst-10, gst-23, ifc-1, ifc-2, ina-1, K03B8.6, lam-2, nfki-1, odc-1, tsp-20, vab-10, zmp-5
